Organism: Homo sapiens
Source: ChEA3 tissue library, innate immunity
Content: genes co-expressed with the factor in samples of this tissue

Co-expressed genes (300):
PLAG1, ARHGEF26, NAALADL2, AC004386.4, SCYL3, EEF1A1P31, SPATA17, RP11-324H7.1, SIX3, CPEB1, DPP6, FGF8, SHISA2, COL8A1, PLD5, NEUROD1, RP11-24B13.2, AC006509.7, DCD, SHH, ANKS1B, MAB21L3, SRGAP1, EYA1, CNDP1,
ANK3, RP5-928E24.4, KAT7, NMD3, ERBB3, OR9Q1, SLC4A1, CDH19, RP11-354K4.1, SLC13A5, SLC24A2, RPS3AP46, SKINT1L, ZBTB25, HEPACAM, RP11-229P13.2, GEMIN6, CTD-2062F14.2, RP11-38O23.4, CLDN11, UBXN6, ZNF688, EXPH5, ZNF462, MARCKSL1P2,
OSBPL6, RNF152, AC008565.1, ZNF546, SLC3A1, CEP41, RIC8B, SPP2, SLC60A2P1, RP11-93O17.2, FAM107A, FANCD2, PRRT2, SHOX, CHST12, TBC1D8B, RIT1, CCNI2, Z97634.3, PCDHA5, ASB3, MGA, CHST6, ZNF397, ZNF280B,
PGM5P2, RP11-628J14.1, CDIN1, PKP2, GJD2, HNRNPA1P54, RAD54L2, CRPPA, ZC3H8, NHSL1, RBM22P2, REXO1L1P, PDZD8, GOLGA6L2, MIX23, SAG, BMPR1B, CCBE1, RIMS2, RPS6KA5, COMP, SLC35A3, WDR43, RNF215, MARVELD3,
ZNF285, TRIML2, RP5-994D16.11, RP11-484L7.1, KLHL30, H4C15, SPINK9, FRK, LETM1, U2AF1L4, PCDHB1, GRAMD4P3, CYP3A5, RP11-325O24.5, SLC30A7, INPP5F, KB-1980E6.2, ETFBKMT, GSTO2, GDPGP1, ZBTB8B, TTLL5, TMEM212, LIX1, RP11-350O14.18,
GSDMB, SULT1B1, AC009060.1, PGBD4, MS4A2, HOXB13, CIBAR1P2, PRKAR2A, BTBD9, AC073065.3, AC109486.1, UBE2D4, PCSK5, RP11-503N18.5, MARVELD2, RP11-358L22.2, FBXL17, PLA2R1, SCN2B, HAS2, KSR2, NEK5, MTND1P23, SENP5, AFG2A,
GOLGA6L6, NPFFR1, CTD-2521M24.4, SLC4A5, MYLK3, MC2R, MCF2L2, RPSAP48, TMTC3, PPM1K, DIP2C-AS1, GUSBP3, ATAD3C, TTC19, GOLGA6L22, MGAT4C, PDE10A, H2BC26, HERC2P5, MINAR2, SLX4IP, RP11-290O12.1, SLC9A4, ADAMTSL3, ZNF835,
HERC2P8, ADAM32, AC156455.2, CA5A, MECOM, PPIAL4G, ANXA8L1, MIA2, GPLD1, POTEC, KCNJ6, LIPH, HLA-V, PIGR, GCNT3, CNOT7, SCRG1, RP11-814E24.1, CDC27P1, NAV3, SYT14, RASEF, KCNE4, RP11-113I24.1, TOGARAM2,
ZNF527, EFNA5, COG8, TRIM59, CYP2C9, DNAL1, DEPDC4, ZNF268, MROH7, GABBR2, ZNF26, DNASE1, CFAP54, SRRM4, FAM124A, HERC4, CFAP74, CMB9-22P13.1, FSIP2, RP11-629F19.1, TMEM144, PTPN14, COL28A1, IRAK1BP1, AC008914.1,
METTL8, CCDC122, FAM221A, RHD, ALG14, FGF12, TCF21, ZBTB8A, STXBP3, KLRD1, WDPCP, ZNHIT1, ABCC9, HTN1, KCNB1, MRPS23, FAM228B, RP11-154D6.2, IGSF9, AL023875.1, GANC, FFAR2, LMOD3, RP11-578F21.4, FBXL18,
TMEM45A, TMPRSS4, METTL21A, CCDC170, VSIG10, LRRC74BNL, KPNA5, FBXO15, SLC26A4, ZNF70, NRN1, CACNA1D, NOPCHAP1, ANKRD30B, CCDC169, ZNF426, ZDHHC15, GNAI3, ZNF829, SLC35G5, CFAP69, KDELR1, FAM241A, PTGR3, CYP46A1,
RP11-111M22.2, HNRNPL, MOGAT3, GYG2P1, USP8, SMAD9, RP11-492I2.1, ACVR2B, WDR31, FGF13, GALNT9, PRSS27, TRIM72, ZNF891, LYRM1, RNFT2, EIF5A2, RP11-749H20.3, RP11-439M15.1, PIWIL3, DNAI4, AP002962.1, ARID3A, MANSC1, RP11-307A17.2

Transcription factor: ARID5B (AT-rich interaction domain 5B)
